Organism: Mus musculus
Source: PathWhiz, Enrichment Map gene sets
Note: members projected from human orthologs

Genes (36):
Aars1 Rack1 Rpl11 Rpl13a Rpl17 Rpl18 Rpl18a Rpl19 Rpl22 Rpl23 Rpl24 Rpl26 Rpl32 Rpl37 Rpl39 Rpl4 Rpl7 Rplp1 Rplp2 Rps10 Rps11 Rps14 Rps15a Rps16 Rps18
Rps19 Rps21 Rps25 Rps26 Rps27 Rps3 Rps4x Rps5 Rps7 Rps9 Rpsa

Pathway: Protein Synthesis: Alanine
Identifier: PW101384
